Organism: Homo sapiens
Source: miEAA, NPInter mature

microRNAs (14):
hsa-miR-106a-3p, hsa-miR-205-5p, hsa-miR-145-3p, hsa-miR-199a-5p, hsa-miR-92a-1-5p, hsa-miR-142-3p, hsa-miR-485-3p, hsa-miR-539-3p, hsa-miR-199b-5p, hsa-miR-1471, hsa-miR-340-5p, hsa-miR-410-3p, hsa-miR-5590-3p, hsa-miR-5195-3p

microRNA set: RP11-10K16.1
